MM-589 (TFA)
Homo sapiens, Probes & Drugs

Targets (5):
- RBBP5 (RB binding protein 5, histone lysine methyltransferase complex subunit): biochemical pActivity 7.9
- ASH2L (ASH2 like, histone lysine methyltransferase complex subunit): biochemical pActivity 7.9
- DPY30 (dpy-30 histone methyltransferase complex regulatory subunit): biochemical pActivity 7.9
- KMT2A (lysine methyltransferase 2A): biochemical pActivity 7.9
- WDR5 (WD repeat domain 5): biochemical pActivity 7.9
